abnormal retina outer limiting membrane morphology
Mus musculus, Mouse Genome Informatics, Mammalian Phenotype annotations of single-gene genotypes

any structural anomaly of the row of junctional complexes between the plasma membranes of rod segments and the Muller glia cells; this barrier separates the layer of inner and outer segments of the rods and cones from the outer nuclear layer and forms a blood-retina barrier

Identifier: MP:0010236
Synonyms: abnormal retina external limiting lamina morphology; abnormal retina OLM morphology; abnormal retinal external limiting lamina morphology; abnormal retinal external limiting membrane morphology; abnormal retinal OLM morphology; abnormal retinal outer limiting membrane morphology
Parent terms: is a abnormal retina morphology

Genes whose perturbation gives this phenotype (5):
- Cdkn1b (cyclin dependent kinase inhibitor 1B): Cdkn1b<tm1Kin>/Cdkn1b<tm1Kin> PMID:8646779
- Crb1 (crumbs family member 1, photoreceptor morphogenesis associated): Crb1<rd8>/Crb1<rd8> PMID:12915475; Crb1<em3Jnk>/Crb1<em3Jnk> PMID:32620864; Crb1<em4Jnk>/Crb1<em4Jnk> PMID:32620864; 2 more
- Ctnna1 (catenin alpha 1): Ctnna1<Tvrm5>/Ctnna1<Tvrm5> PMID:26691986
- Impdh1 (inosine monophosphate dehydrogenase 1): Impdh1<m1Btlr>/Impdh1<m1Btlr>
- Pfdn5 (prefoldin 5): Pfdn5<nmf5a>/Pfdn5<nmf5a> PMID:20956523
